Organism: Drosophila melanogaster
Source: FlyEnrichr library GO Biological Process GeneRIF
Set type: genes linked to the term through PubMed papers that mention both

Genes (18):
cac VGlut ppk29 wg fz NetB Dop1R1 S6kII NetA Nrg 192347 Eaat1 Mad fz2 Synj dlg1 sra Dap160

Set: regulation of postsynaptic membrane potential (GO:0060078)
